Organism: Schizosaccharomyces pombe
Source: PomBase single-locus phenotype annotations

Genes whose perturbation gives this phenotype (2):
- rho2 (Rho family GTPase Rho2): rho2delta (deletion, cell growth assay) PMID:18793338
- mkh1 (MEK kinase (MEKK) Mkh1): mkh1delta (deletion, cell growth assay) PMID:18793338

Further genes annotated to more specific terms (6):
- rgf1 (RhoGEF family guanine nucleotide exchange factor Rgf1)
- pmk1 (MAP kinase Pmk1)
- atf1 (Atf-CREB family transcription factor Atf1)
- trp1322 (TRP-like ion channel protein)
- pek1 (MAP kinase kinase Pek1)
- mbx2 (MADS-box transcription factor)

Phenotype: resistance to tacrolimus
An increased chemical resistance phenotype observed in the vegetative growth phase of the life cycle in which cells grow in the presence of a higher concentration of tacrolimus than normal.
Identifier: FYPO:0001379
Synonyms: resistance to FK506; resistance to tacrolimus during vegetative growth; resistant to tacrolimus
Parent terms: is a increased resistance to chemical during vegetative growth
Child terms with annotated genes: resistance to tacrolimus during salt stress (8)
